KDM5A (Homo sapiens): relations recorded in MSigDB transcription factor motif sets

KDM5A has its expression controlled by ELK1; ESRRA; FOXO4; SF1; SOX5; TEAD1.